Viral hemorrhagic fever
Homo sapiens, Enrichr library Rare Diseases GeneRIF ARCHS4 Predictions

Set type: genes associated with a disease
Resource: https://www.ncbi.nlm.nih.gov/gene/about-generif

Genes (200):
NINJ1, STK40, PARP10, C3AR1, SOCS3, OAS1, LILRB3, IFI30, TRIM25, PIM3, SPI1, NCF2, CCR5, SLC43A2, GBP2, GRINA, TLN1, TYMP, PFKFB3, ISY1-RAB43, SLC2A6, TMEM127, GBP1, STAT6, IFIT2,
SRC, CSF1R, NPL, STAT5A, PSAP, GRAMD1A, ICAM1, CTSS, SOD2, FLVCR2, HELZ2, GPR132, DTX3L, OSCAR, DHX58, IL1RN, TRAF1, LRP10, C5AR1, EMILIN2, GRN, UNC93B1, EHD1, MMP19, PTPN1,
C1QC, ELF4, AMPD3, FCGRT, LAMP1, PLEKHM2, EHD4, NOD2, PLEKHO1, IL15RA, IER3, NUCB1, PILRA, CD163, CTSZ, RHOG, MOB3C, IFIT3, LAP3, TLR8, MX1, CCR1, IL10RA, CD40, CD14,
IRF5, LYN, ELL, CD274, TNIP1, TNFRSF14, IRAK2, ZNFX1, SIGLEC9, SLC15A3, MSC, RAPGEF1, TYROBP, CREG1, NFKB1, TRIP10, LILRB4, CH507-9B2.1, LGALS9, GPR84, ACSL1, PARP12, CD68, METRNL, SIRPA,
LILRB1, EFHD2, ACOD1, CTSD, LAPTM5, THEMIS2, IL27, LACTB, ABCD1, SPHK1, TNF, CYBB, NIPAL4, MAN2B1, PIK3AP1, GM2A, SPSB1, TMBIM1, TNFRSF1B, MX2, VASP, MYO9B, C1QA, CMPK2, RIPK1,
SQOR, EHBP1L1, ANXA11, CCRL2, BCL3, ARHGEF11, TNFAIP2, TGFB1, GNAI2, CTSB, CHMP4B, CD4, SBNO2, MGAT1, DRAM1, PLAUR, CASP5, ARAP1, PARP14, RSAD2, OASL, LITAF, AP5B1, HCK, EPSTI1,
MAPKAPK2, MAP2K3, IFIH1, HLA-A, IFI35, PIK3R5, RELB, OAS2, SIGLEC1, OGFR, PPP1R18, ZC3H12A, RAB7B, PML, ADORA2A, IFNGR2, RNF19B, ADGRE2, MVP, TAP1, TLR2, LILRB2, RPS6KA1, SECTM1, STAB1,
FTL, ITGAX, IRF7, ARHGAP31, PLEKHO2, TICAM1, SOCS1, N4BP1, CEBPB, TCIRG1, TOM1, CXCL3, NFKBIE, ADPRH, STX11, DUSP5, ARHGEF2, FOSL2, RAB35, SLAMF7, CAPG, NFKB2, PRKCD, CHST11, RAB5C
